5-methyltetrahydropteroyltriglutamate-homocysteine S-methyltransferase activity
Candida tropicalis MYA-3404, Gene Ontology annotations

Catalysis of the reaction: 5-methyltetrahydropteroyltri-L-glutamate + L-homocysteine = L-methionine + tetrahydropteroyltri-L-glutamate.

Identifier: GO:0003871
Synonyms: cobalamin-independent methionine synthase activity
Parent terms: is a S-methyltransferase activity
Aspect: molecular function
Evidence codes: IEA electronic annotation

Genes annotated directly (1):
- MET6 (5-methyltetrahydropteroyltriglutamate-homocysteine S-methyltransferase): enables, IEA
